Transcription factor: ZNF705A (zinc finger protein 705A)
Species: Homo sapiens
Database: ChEA3 tissue library, prostate
Content: genes co-expressed with the factor in samples of this tissue

Co-expressed genes (300):
RPL13P6 RP11-212P7.1 RP4-614O4.11 RP11-586K12.13 RP11-15B24.3 REG3A AC025263.3 PPP1R2P1 PARP4P3 RP11-433C9.3 DEFB131A GLUD1P6 ALPI RP11-506K19.1 RP11-192I24.1 RP5-937E21.8 RP11-382B18.5 DEFB109B BMS1P21 RP11-605P22.1 RP11-303G3.6 WFIKKN2 IGKJ2 AC073135.8 CICP6
XX-FW81066F1.2 AC055876.1 RP11-481L19.3 RP11-403P17.5 AC004381.8 ZNF705EP CSH1 RP11-402G3.5 RP11-343C2.7 RP11-536C10.20 SIGLEC22P RP11-1221G12.2 RPL23AP51 RP1-172N19.1 CLDN34 OR6E1P SIGLEC6 OR8T1P PFN1P3 GOLGA8M PGA5 GS1-600G8.4 CTD-2547E10.6 RP11-407P15.1 RP11-403I13.4
DEFB109D RP11-215A19.2 HSFY2 CTD-2313N18.7 RP11-123K3.4 FAM238A RP11-697N18.3 ARSLP1 TMEM247 RAB40AL RP13-33H18.1 AC007228.8 RP1-37E16.12 CTD-2285G11.1 CSPG4P5 RP11-157L3.6 PCBP2P1 RP13-210D15.4 AC005779.2 RP11-23J9.6 RBMY2BP CTD-2649C14.1 AC093063.2 CSH2 RP11-885B4.2
GOLGA2P2Y AP005242.1 BPIFB9P RP11-342A23.1 RP11-77K12.5 LDC1P RP11-508N22.9 ENDOU EEF1DP2 ANKRD62P1 SMIM2 FAM74A3 RP11-100G15.10 LINC00674 RP11-844P9.2 TRGV1 RP11-145E5.5 UBE2Q2P6 RP13-228J13.10 ABCB1 AP002884.2 RP11-536C10.12 IL21 AC010642.2 ESRRAP2
AC090774.2 MRPL35P3 RP11-795F19.5 RP11-182J1.14 TRGV5 RP11-474N8.9 SAA2-SAA4 RP11-369J21.13 ANKFN1 IDSP1 RP11-727A23.1 CHST4 CYP4A26P TSSK1B ANTXRLP1 GS1-124K5.8 CCDC175 RP11-727A23.8 BCRP7 MIPEPP3 ADGRG3 RP11-141C7.5 RP4-809F18.1 RP11-23J9.7 GS1-259H13.13
OR7E101P AC016582.2 AC023908.1 AL365273.1 OR5BT1P FAM187B2P IGKJ1 ENPP7P1 RP11-64D22.5 RP11-402G3.3 CTXN2 OR2A1 RP11-392E22.5 TBC1D26 PYY2 RP11-236F9.2 NME2P1 RP11-404P21.9 INHCAP FIGNL2 CCDC33 BMS1P3 SPDYE18 PPP1R2P4 RP11-756A22.7
SMURF2P1 RP13-210D15.9 GPR79P SPTLC1P1 ZCCHC18 RP11-73B2.6 RP11-403F21.4 C5orf67 OR9K1P MRPL42P4 PTP4A1P6 ENPP7P3 FGF10 ATXN3L RP11-69H7.2 KLF17P2 FAM86KP RPSAP41 RFPL1 HCG27 PCBP2 RP11-193F5.4 TEX21P UBE2Q2P11 ENPP7P7
VPS11 BMS1P7 RP11-81A22.5 FAM86FP RP11-343C2.9 KRT8P47 TRDC DMBT1 PGBD4P3 C3orf85 MRPS31P4 RP11-98L5.5 TCP10L OR5E1P TSSK2 RP11-741G21.1 CLCP1 AC093724.2 MOXD2P CD99P1 CAPN3 GOLGA8O FAM90A2P ANKRD18CP REP15
ULK4P1 NRN1L OR52V1P UBE2L4 LGALS17A PRSS51 PTCHD3P1 RP11-505K9.4 IMPA1P1 DASS-23B5.1 DEFB109A ATE1OSP ACKR5 ULK4P2 RP3-370M22.8 MTTP CR848007.2 CYP2G1P PKD1L3 CADM3 LILRA4 CDX1 IDI2 UGT2A3 UBE2Q2P16
CICP4 RP11-551L14.8 SULT1A2 OR5BK1P CTD-2104P17.1 RP11-340E6.1 TCAF2P1 MALRD1 OR7E12P LGALS9DP ENPP7P4 CYP4F24P ZNF512 ENPP7P2 OR5AH1P HMGN2P27 RP11-1223D19.1 RP11-214K3.25 CTD-2666L21.1 RP11-100G15.12 RP11-65B7.2 RPL23AP11 RP11-266K4.1 GCSHP3 LA16C-306E5.2
RP11-346J10.2 CTB-161M19.2 ACOT6 NR2E3 FAM91A3P FDPSP7 LA16C-60G3.6 DRICH1 CCL27 GS1-114I9.3 CSPG4P13 RNF186 RP11-401E9.3 RP11-119D9.4 PIK3R6 RP11-529H20.3 AGAP13P CLEC20A GUCY2C SLC6A21P ACTG1P10 RPS4XP16 IFITM4P GPR65 ZBTB45P1
KIZ SEPTIN7P6 KCNE5 RP11-330M2.4 GIMD1 CLEC19A CTXND1 RAB28P5 RP11-106M3.2 ZBTB32 AC092835.2 GRIFIN SIGLEC17P FBP2 NPM1P23 RP11-55J15.2 SCAMP1 MGAM2 C14orf180 RP11-166N6.3 XXBAC-BPG181B23.6 PLGLB2 ADGRE1 PTMAP3 HAND2
